# Phosphatidylinositol 3-kinase family (PIK3C)

Organism: Homo sapiens
Source: HGNC gene groups

Phosphatidylinositol-4,5-bisphosphate 3-kinase (also called phosphatidylinositide 3-kinases, phosphatidylinositol-3-kinases, PI 3-kinases, PI(3)Ks, PI-3Ks or by the [HGNC] official stem symbol for the gene family, PI3K(s)) are a family of enzymes involved in cellular functions such as cell growth, proliferation, differentiation, motility, survival and intracellular trafficking, which in turn are involved in cancer.  PI3Ks are a family of related intracellular signal transducer enzymes capable of phosphorylating the 3 position hydroxyl group of the inositol ring of phosphatidylinositol (PtdIns). The pathway, with oncogene PIK3CA and tumor suppressor PTEN, is implicated in insensitivity of cancer tumors to insulin and IGF1, in calorie restriction.

Members (8):
PIK3C2A, PIK3C2B, PIK3C2G, PIK3C3, PIK3CA, PIK3CB, PIK3CD, PIK3CG

Identifier: HGNC group 831
Parent terms: subgroup of C2 domain containing
